Organism: Drosophila melanogaster
Source: Gene Ontology annotations
Aspect: biological process
Evidence codes: IBA biological aspect of ancestor; IEA electronic annotation; IEP expression pattern; IMP mutant phenotype; ISS sequence or structural similarity

Genes annotated directly (13):
- nAChRalpha7 (nicotinic Acetylcholine Receptor alpha7): involved in, IEP PMID:22137471; IBA
- NtR (NtR): involved in, IBA
- nAChRalpha1 (nicotinic Acetylcholine Receptor alpha1): involved in, IEP PMID:22137471; IBA; IEA
- nAChRalpha6 (nicotinic Acetylcholine Receptor alpha6): involved in, IMP PMID:19944756; IBA
- nAChRalpha4 (nicotinic Acetylcholine Receptor alpha4): involved in, IBA; IEA
- nAChRalpha2 (nicotinic Acetylcholine Receptor alpha2): involved in, IEP PMID:22137471; IBA; IEA
- nAChRbeta2 (nicotinic Acetylcholine Receptor beta2): involved in, IEP PMID:22137471; IBA; IEA
- nAChRalpha3 (nicotinic Acetylcholine Receptor alpha3): involved in, IBA; IEA
- CG1909 (uncharacterized protein): involved in, ISS; IBA
- nAChRbeta3 (nicotinic Acetylcholine Receptor beta3): involved in, ISS; IBA
- RIC-3 (RIC3 acetylcholine receptor chaperone): involved in, IBA
- nAChRalpha5 (nicotinic Acetylcholine Receptor alpha5): involved in, IBA
- nAChRbeta1 (nicotinic Acetylcholine Receptor beta1): involved in, IEP PMID:22137471; IBA

Further genes annotated to more specific terms (1):
- Ace (Acetylcholine esterase)

GO term: synaptic transmission, cholinergic
The vesicular release of acetylcholine from a presynapse, across a chemical synapse, the subsequent activation of dopamine receptors at the postsynapse of a target cell (neuron, muscle, or secretory cell) and the effects of this activation on the postsynaptic membrane potential and ionic composition of the postsynaptic cytosol. This process encompasses both spontaneous and evoked release of neurotransmitter and all parts of synaptic vesicle exocytosis. Evoked transmission starts with the arrival of an action potential at the presynapse.
Identifier: GO:0007271
Synonyms: cholinergic synaptic transmission
Parent terms: is a chemical synaptic transmission
Child terms with annotated genes: acetylcholine catabolic process in synaptic cleft (1)
